Organism: Homo sapiens
Source: Gene Ontology annotations
Aspect: molecular function
Evidence codes: IDA direct assay; IEA electronic annotation

Genes annotated directly (2):
- UHRF1 (ubiquitin like with PHD and ring finger domains 1): enables, IDA PMID:24013172; IDA PMID:27595565; IDA PMID:30392931; IEA
- HLTF (helicase like transcription factor): enables, IDA PMID:40680746

GO term: histone H3K23 ubiquitin ligase activity
Catalysis of the transfer of a ubiquitin molecule to histone 3 at the lysine-23 residue.
Identifier: GO:0140234
Parent terms: is a histone H3 ubiquitin ligase activity
